Combined immunodeficiency due to ITK deficiency
Homo sapiens, Orphanet rare diseases and associated genes

A rare autosomal recessive primary immunodeficiency characterized by susceptibility to Epstein-Barr virus (EBV)-associated lymphoproliferative disorders such as malignant B-cell proliferation, Hodgkin lymphoma, B-cell lymphoma, lymphoid granulomatosis, hemophagocytic lymphohistiocytosis, and smooth muscle tumor. Patients present persistent symptoms of infectious mononucleosis including recurrent febrile episodes, lymphadenopathies, and hepatosplenomegaly, accompanied by high EBV viral load in the blood. Additional manifestations are autoimmune diseases like hemolytic anemia or renal disease.

Identifier: ORPHA:538963
Parent terms: is a Inherited cancer-predisposing lymphoproliferative syndrome; is a Combined immunodeficiency with low CD4 and normal CD8; is a Immune dysregulation disease with immunodeficiency associated with EBV susceptibility; is a Non-severe combined immunodeficiency

Associated genes (1):
- ITK (IL2 inducible T cell kinase): disease-causing germline mutation(s), PMID:19425169
